Set: GRIK2
Species: Homo sapiens
Database: Harmonizome dataset Pathway Commons Protein-Protein Interactions
Description: glutamate receptor, ionotropic, kainate 2. Glutamate receptors are the predominant excitatory neurotransmitter receptors in the mammalian brain and are activated in a variety of normal neurophysiologic processes. This gene product belongs to the kainate family of glutamate receptors, which are composed of four subunits and function as ligand-activated ion channels. The subunit encoded by this gene is subject to RNA editing at multiple sites within the first and second transmembrane domains, which is thought to alter the structure and function of the receptor complex. Alternatively spliced transcript variants encoding different isoforms have also been described for this gene. Mutations in this gene have been associated with autosomal recessive mental retardation. [provided by RefSeq, Jul 2008] (NCBI Entrez Gene Database, 2898)
Link: http://www.ncbi.nlm.nih.gov/gene/2898
Set type: interacting protein
Association: protein-protein associations from low-throughput or high-throughput protein-protein interaction data
Measurement: association by data aggregation

Genes (39):
CALCOCO1, CAPN1, CAPN10, CAPN11, CAPN12, CAPN2, CAPN3, CAPN5, CAPN6, CAPN7, CAPN9, CAPNS1, CAPNS2, CASK, CDH2, CTNNB1, CTNND1, DLG1, DLG3, DLG4, GRIA1, GRIA2, GRID2, GRIK4, GRIK5,
GRIP1, LIN7B, MAP3K10, PICK1, PPP3CB, PPP3R1, PRKAA1, RAC1, RAC2, RHOG, RHOJ, RHOQ, SDCBP, TRIM25
